reducing body myopathy 1B
Homo sapiens, Rat Genome Database disease ontology annotations

A myopathy that is characterized by by the presence of intracytoplasmic inclusion bodies strongly stained by menadione-linked alpha-glycerophosphate dehydrogenase in the absence of substrate, alpha-glycerophosphate, with late childhood or adult onset, and that has material basis in mutation in the FHL1 gene on chromosome Xq26.

Identifier: DOID:0080687
Synonyms: RBMX1B; REDUCING BODY MYOPATHY, X-LINKED 1B, WITH LATE CHILDHOOD OR ADULT ONSET; reducing body myopathy, X-linked, childhood-onset
Parent terms: is a X-linked monogenic disease; is a Reducing Body Myopathies
Evidence codes: EXP inferred from experiment; IAGP association of genotype and phenotype

Genes annotated directly (1):
- FHL1 (four and a half LIM domains 1): EXP from CTD; IAGP from ClinVar; IAGP from OMIM; 3 more
